# GOBP_MATURATION_OF_5_8S_RRNA

Organism: Homo sapiens
Source: MSigDB 2026.2.Hs, GO biological process

maturation of 5.8S rRNA

Members (45):
- SENP3 (SUMO specific peptidase 3)
- FCF1 (FCF1 rRNA-processing protein)
- WDR12 (WD repeat domain 12)
- RCL1 (RNA terminal phosphate cyclase like 1)
- NOP9 (NOP9 nucleolar protein)
- ABT1 (activator of basal transcription 1)
- PES1 (pescadillo ribosomal biogenesis factor 1)
- RPP40 (ribonuclease P/MRP subunit p40)
- URB1 (URB1 ribosome biogenesis factor)
- PELP1 (proline, glutamate and leucine rich protein 1)
- RRS1 (regulator of ribosome synthesis 1)
- NOP14 (NOP14 nucleolar protein)
- ERI2 (ERI1 exoribonuclease family member 2)
- RPF1 (ribosome production factor 1 homolog)
- NOL9 (nucleolar protein 9)
- FTSJ3 (FtsJ RNA 2'-O-methyltransferase 3)
- ERI1 (exoribonuclease 1)
- EXOSC3 (exosome component 3)
- EXOSC4 (exosome component 4)
- KRI1 (KRI1 homolog)
- MAK16 (MAK16 homolog)
- EIF6 (eukaryotic translation initiation factor 6)
- TEX10 (testis expressed 10)
- WDR18 (WD repeat domain 18)
- EXOSC7 (exosome component 7)
- UTP20 (UTP20 small subunit processome component)
- MPHOSPH6 (M-phase phosphoprotein 6)
- RRP15 (ribosomal RNA processing 15 homolog)
- EXOSC9 (exosome component 9)
- EXOSC10 (exosome component 10)
- EXOSC2 (exosome component 2)
- RPL37 (ribosomal protein L37)
- EXOSC8 (exosome component 8)
- C1D (C1D nuclear receptor corepressor)
- PRKDC (protein kinase, DNA-activated, catalytic subunit)
- ERI3 (ERI1 exoribonuclease family member 3)
- RRP9 (ribosomal RNA processing 9, U3 small nucleolar RNA binding protein)
- POP1 (POP1 ribonuclease P/MRP subunit)
- BOP1 (BOP1 ribosomal biogenesis factor)
- MDN1 (midasin AAA ATPase 1)
- EXOSC1 (exosome component 1)
- LAS1L (LAS1 like ribosome biogenesis factor)
- MTREX (Mtr4 exosome RNA helicase)
- NSA2 (NSA2 ribosome biogenesis factor)
- RPS21 (ribosomal protein S21)

Exact source: GO:0000460
